Relations of Homo sapiens HTR1E in curated interaction databases, through Pathway Commons

HTR1E interacts with ACTB (IntAct/BioGRID) [PMID 28514442]; ACTBL2 (IntAct/BioGRID) [PMID 28514442]; ATP5F1B (IntAct/BioGRID) [PMID 26186194, 28514442, 33961781]; CFAP74 (IntAct/BioGRID) [PMID 26186194, 28514442]; HSPA8 (IntAct/BioGRID) [PMID 28514442]; MEOX2 (IntAct/BioGRID) [PMID 25416956]; OPTN (IntAct) [PMID 32814053]; PSMC3 (IntAct/BioGRID) [PMID 17353931]; PSMC4 (IntAct/BioGRID) [PMID 17353931].